ZNF791 human tf ARCHS4 coexpression
Homo sapiens, Enrichr library ARCHS4 TFs Coexp

Set type: genes whose expression correlates most with the named gene across public RNA-seq samples
Resource: http://amp.pharm.mssm.edu/archs4

Genes (299):
ABCC9, AC012454.4, AC073065.3, AC110926.4, AC111200.2, ACBD7, ACOT11, ADAMTS4, ADAMTSL3, ADGRF5P1, AGO3, AL354828.2, AP4S1, APOOL, ASB18, ASB3, ATP1A4, BCAS4, BNIP3P28, BNIP3P37, C12orf60, C15orf40, C17orf75, C1orf167, C2CD3,
C2orf81, C2orf92, C4orf36, C5AR2, C9orf85, CA5A, CATSPERB, CAVIN4, CCDC122, CCNB3P1, CDKL5, CEP89, CES4A, CFAP74, CFAP92, CFAP97D1, CHRNA7, CHST12, CMB9-22P13.1, CMC2, CNKSR3, CRX, CRYBB2P1, CSRNP3, CTB-134H23.3,
CTC-281F24.3, CTC-543D15.1, CTD-2521M24.4, CYP3A43, CYSLTR1, DCX, DISP2, DOCK8-AS1, DRAXIN, DZANK1, EFCAB11, F2RL3, FAM110D, FAM153CP, FAM177A1, FAM221A, FAM228B, FBXL18, FBXL20, FNBP1L, FSIP2, FTO, FUT2, GABPB2, GALR1,
GEMIN6, GK5, GOSR1, GPR82, GRAMD4P3, GTF2IP7, GTF2IRD2, GUSBP5, HCAR1, HELB, HERC2P5, HERC2P8, HIGD1AP17, HINFP, HMGB1P39, HNRNPA1P54, HYKK, HYPK, IFT56, IHO1, IRGQ, IZUMO2, KB-1980E6.2, KCNG4, KIAA1328,
KIF6, KIN, KIR3DX1, KLHL33, KMT2E, KPNA5, KRTAP9-6, L2HGDH, LDHAL6CP, LINC02210, LINC03042, LRRC36, LRRC57, LRRC74B, LYPD5, LYRM4, MAGI2, MANSC1, MARK1, MCF2L2, MDM4, MED15P9, METTL21A, METTL2B, MGAT4C,
MGC2752, MOGAT3, MORC4, MORN3, MPLKIP, MPV17L, MRPS17P1, MTND4P30, MTO1, MTRFR, MYLK3, NDUFV3, NEK5, NIM1K, NKAP, NMNAT1, NOL11, NOL9, NPFFR1, NSRP1, NUGGC, ODF2L, OLA1P2, OLA1P3, OLAH,
OPA3, OPHN1, OR7D2, ORAI2, ORC4, ORC6, P2RX5-TAX1BP3, PAAF1, PCDHA4, PCDHA9, PCDHB1, PCDHGA6, PDE4C, PEX26, PGBD4, PKD1L2, PPP5D1P, PRR19, PRR23C, RASGRP3, RGPD5, RNFT2, RP1-296G17.3, RP1-34L19.1, RP11-111M22.2,
RP11-153I24.5, RP11-153M7.3, RP11-15G8.1, RP11-270M14.1, RP11-286N22.8, RP11-2I17.1, RP11-307A17.2, RP11-331G2.6, RP11-339B9.1, RP11-34P1.1, RP11-365F18.3, RP11-484L7.2, RP11-551L14.4, RP11-566K19.12, RP11-570L14.1, RP11-586D19.1, RP11-646I6.3, RP11-722G7.1, RP11-74M13.4, RP5-1000K24.2, RPP14, RPS6KA5, RSPH3, SANBR, SBF2,
SCAND2P, SCIMP, SENP7, SGK3, SH2D3A, SH2D6, SHISA9, SLC25A16, SLC27A5, SLC28A2, SLC35E3, SLC36A2, SLC52A1, SLC60A2, SLC9A4, SPACA6, SPATA6L, SPC25, SPINK9, SPIRE2, SPRYD4, ST6GAL1, STMN1, TBC1D8B, TCEANC2,
TLCD2, TMEM105, TMEM116, TMEM192, TMEM212, TMEM213, TMEM266, TMEM68, TOGARAM2, TRIM72, TRIM73, TRMT10B, TSLIG3C, TSPAN10, UBXN2A, USHBP1, USP8, WDPCP, WFDC1, WTIP, XKR9, XPNPEP3, YIPF4, YWHAQP5, ZBTB20,
ZBTB25, ZBTB8A, ZBTB8B, ZDHHC15, ZKSCAN3, ZNF19, ZNF20, ZNF26, ZNF264, ZNF268, ZNF273, ZNF283, ZNF292, ZNF320, ZNF333, ZNF347, ZNF382, ZNF383, ZNF396, ZNF397, ZNF431, ZNF440, ZNF445, ZNF527, ZNF554,
ZNF556, ZNF562, ZNF605, ZNF665, ZNF674, ZNF677, ZNF70, ZNF713, ZNF714, ZNF716, ZNF726, ZNF766, ZNF774, ZNF788P, ZNF793, ZNF8, ZNF814, ZNF829, ZNF835, ZNF844, ZNF850, ZNF891, ZNF969P, ZNF99
